EVX1 (even-skipped homeobox 1)
Homo sapiens, ChEA3, Enrichr query co-occurrence library

Content: the 300 genes that most often appear with the factor in gene lists submitted for enrichment analysis

Co-occurring genes (290):
HOXA13, PITX2, NR5A2, MSX2, GBX2, SP5, FOXB1, SOX17, CDX2, HOXA5, HOXA10, HOXA9, HOXA7, HOXA2, LHX1, TBX3, HOXA1, OSER1, EN2, HOXA4, TINAGL1, SP8, TBXT, FOXA1, PITX1,
MSX1, HOXA11, GATA4, LMX1B, FOS, MNX1, SLC6A2, GATA3, LHX2, HOXA3, UNCX, EOMES, TBX4, PAX6, VSIG2, FOXD3, FOXC1, PRDM1, FOXD1, BHLHE40, GATA6, NR2F2, EN1, GAD1, ALX4,
NEUROG1, GATA2, HOXD8, HOXD9, COL2A1, GSC, PAX2, PDGFRA, LHX5, FOXA2, TFAP2C, BARHL2, OTP, DLX2, LEF1, HOXB6, CYP26A1, FOXC2, OLIG3, HOXD10, TBX2, FZD10, EGR1, IRX3, IRX4,
EVX2, TBX1, EGR2, HOXB5, ISL1, EBF2, IRF8, EFNA2, KLF4, HAND1, CACNA1A, PAX9, HOXB13, LHX3, TLX3, HOXB8, HOXC4, SIX2, DLEC1, PAX7, NR4A2, FOXF2, HOXD11, SOX4, SALL3,
PLPPR3, MEIS1, HOXA6, IRX5, HOXB2, SIM2, TFAP2A, DLX1, BMP4, LBX1, HOXB3, TBX15, POU3F3, PAX5, PHOX2B, HAND2, SALL1, PAX3, OTX2, GFI1, NPPC, PXDN, CDX1, MEIS2, FOSL2,
ONECUT2, MAFB, MECOM, OTX1, CELSR1, DMRTA2, BARX1, SOX2, LPAR1, EGR3, HOXC8, NCOA3, GPRIN1, TAL1, SOX9, NR5A1, NR2E1, HOXC13, HOXD13, DLX5, TRPM2, SOX1, SIX1, CACNA1E, HOXD3,
CHD6, SHH, WNT3, HOXB9, IRX1, MRTFA, HNF1B, LHX9, EMX1, ZIC1, AURKB, POU4F1, PTP4A3, CBLN1, HHEX, NEUROG2, SGK1, DLX3, FOXQ1, PRDM14, HOXB7, PDGFB, CXCL10, RSPO3, GDNF,
HOXC9, HOXC10, DDR2, FLNC, GLI2, SNAI1, GSX1, GATD3, HOOK2, FEZF2, POU3F1, EBF3, EDN1, ZMIZ1, FOXF1, DNPEP, FZR1, MMP25, PFKFB3, LHX6, SIX3, HOXD1, FGF3, ONECUT1, NFIL3,
PTGER4, HOXC6, PRDM6, PROX1, BMP7, BCL11A, CDKN1A, SOCS3, POU4F2, TWIST1, HOOK1, ACTA1, HIC1, IRX2, BHLHE23, SMAD7, MMP9, LHX8, DLX6, EFNA5, WNT4, PDHX, MLF2, ZFHX3, CYP1B1,
DKK1, HHAT, DLK1, WNT5A, ZIC5, TBX5, IGFBP3, PCDH8, PRKRA, FEV, ID4, LMX1A, ATF3, HOXD12, TNC, BARX2, TBX20, ALDH1A2, TCF21, GRB7, SOX21, WT1, NFIX, FOXG1, EGLN3,
ZIC2, EEF1A2, ARID3A, DPP4, SHOX2, NRN1, OLIG2, RUNX1, TLX1, NGFR, PAX1, ESRP1, FGFR2, NPTX1, NRXN2, SATB2, IGF2, FGF18, LFNG, GADD45B, TBR1, ISL2, EBF1, NEUROD2, VAX1,
NFATC1, NEUROD1, INSM1, EMX2, CCN2, FGFR3, FST, S100G, TBX18, IRF1, OSR2, PRPH, LOXL2, CCND2, WNT11
